# N-OLEOYLDOPAMINE

Organism: Homo sapiens
Source: DGIdb

Targets (18):
- GPR119 (G protein-coupled receptor 119): agonist; GuideToPharmacology
- CYP2C19 (cytochrome P450 family 2 subfamily C member 19): DTC
- IDE (insulin degrading enzyme): DTC
- MTOR (mechanistic target of rapamycin kinase): DTC
- KDM4A (lysine demethylase 4A): DTC
- KDM4E (lysine demethylase 4E): DTC
- SIRT5 (sirtuin 5): DTC
- CYP3A4 (cytochrome P450 family 3 subfamily A member 4): DTC
- ALOX15 (arachidonate 15-lipoxygenase): DTC
- CYP2C9 (cytochrome P450 family 2 subfamily C member 9): DTC
- TP53 (tumor protein p53): DTC
- TARDBP (TAR DNA binding protein): DTC
- MAPT (microtubule associated protein tau): DTC
- ATXN2 (ataxin 2): DTC
- DRD3 (dopamine receptor D3): DTC
- IDH1 (isocitrate dehydrogenase (NADP(+)) 1): DTC
- PLK1 (polo like kinase 1): DTC
- DRD1 (dopamine receptor D1): DTC
